Organism: Homo sapiens
Source: Rat Genome Database disease ontology annotations
Evidence codes: IAGP association of genotype and phenotype

Genes annotated directly (1):
- RPS19 (ribosomal protein S19): IAGP from ClinVar; IAGP from OMIM; IAGP from ClinVar PMID:10590074; 7 more

Disease: Diamond-Blackfan anemia 1
A Diamond-Blackfan anemia that has material basis in heterozygous mutation in the RPS19 gene on chromosome 19q13.2.
Identifier: DOID:0111895
Synonyms: DBA1; RPS19-related Diamond-Blackfan anemia
Parent terms: is a autosomal dominant disease; is a Diamond-Blackfan anemia
